# glucose intolerance

Organism: Homo sapiens
Source: Harmonizome dataset HPO Gene-Disease Associations
Set type: phenotype
Association: gene-phenotype associations by mapping disease genes to disease phenotypes
Measurement: association by data aggregation

Genes (10):
- AIP (AHR interacting HSP90 co-chaperone)
- ATM (ATM serine/threonine kinase)
- CAV1 (caveolin 1)
- HNF1B (HNF1 homeobox B)
- IFT172 (intraflagellar transport 172)
- LMNA (lamin A/C)
- PIK3R1 (phosphoinositide-3-kinase regulatory subunit 1)
- POLG2 (DNA polymerase gamma 2, accessory subunit)
- WFS1 (wolframin ER transmembrane glycoprotein)
- ZMPSTE24 (zinc metallopeptidase STE24)

Link: http://compbio.charite.de/hpoweb/showterm?id=HP:0000833
